Organism: Homo sapiens
Source: miEAA, NPInter mature

microRNAs (106):
hsa-miR-105-3p, hsa-miR-1258, hsa-miR-1267, hsa-miR-1270, hsa-miR-1284, hsa-miR-129-2-3p, hsa-miR-1297, hsa-miR-1299, hsa-miR-135a-5p, hsa-miR-135b-3p, hsa-miR-145-3p, hsa-miR-15a-3p, hsa-miR-16-1-3p, hsa-miR-17-3p, hsa-miR-181a-3p, hsa-miR-181b-5p, hsa-miR-181c-3p, hsa-miR-181d-5p, hsa-miR-183-3p, hsa-miR-186-3p, hsa-miR-188-3p, hsa-miR-1912-3p, hsa-miR-198, hsa-miR-199a-3p, hsa-miR-199b-3p,
hsa-miR-19a-3p, hsa-miR-19b-1-5p, hsa-miR-19b-2-5p, hsa-miR-204-5p, hsa-miR-205-3p, hsa-miR-21-3p, hsa-miR-211-5p, hsa-miR-2115-3p, hsa-miR-2116-3p, hsa-miR-218-2-3p, hsa-miR-219a-2-3p, hsa-miR-22-3p, hsa-miR-223-3p, hsa-miR-26a-2-3p, hsa-miR-26b-3p, hsa-miR-300, hsa-miR-301a-3p, hsa-miR-301b-3p, hsa-miR-3074-3p, hsa-miR-30c-1-3p, hsa-miR-30c-2-3p, hsa-miR-3119, hsa-miR-3133, hsa-miR-3140-3p, hsa-miR-3171,
hsa-miR-3174, hsa-miR-3180-3p, hsa-miR-3200-3p, hsa-miR-323a-3p, hsa-miR-323b-3p, hsa-miR-330-3p, hsa-miR-338-3p, hsa-miR-33a-3p, hsa-miR-361-3p, hsa-miR-374a-3p, hsa-miR-376a-3p, hsa-miR-376c-3p, hsa-miR-380-3p, hsa-miR-381-3p, hsa-miR-409-3p, hsa-miR-425-3p, hsa-miR-4252, hsa-miR-4262, hsa-miR-4307, hsa-miR-454-3p, hsa-miR-455-3p, hsa-miR-466, hsa-miR-485-3p, hsa-miR-493-3p, hsa-miR-500a-3p,
hsa-miR-501-3p, hsa-miR-503-5p, hsa-miR-507, hsa-miR-520a-3p, hsa-miR-525-3p, hsa-miR-532-3p, hsa-miR-548o-3p, hsa-miR-557, hsa-miR-568, hsa-miR-569, hsa-miR-578, hsa-miR-587, hsa-miR-592, hsa-miR-598-3p, hsa-miR-603, hsa-miR-606, hsa-miR-607, hsa-miR-622, hsa-miR-629-3p, hsa-miR-641, hsa-miR-649, hsa-miR-653-5p, hsa-miR-659-3p, hsa-miR-744-3p, hsa-miR-759,
hsa-miR-767-3p, hsa-miR-770-5p, hsa-miR-875-3p, hsa-miR-890, hsa-miR-921, hsa-miR-93-3p

microRNA set: GRIA3
